# muscle contraction

Organism: Drosophila melanogaster
Source: Gene Ontology annotations
Aspect: biological process
Evidence codes: IBA biological aspect of ancestor; IEA electronic annotation; IMP mutant phenotype; NAS non-traceable author statement; TAS traceable author statement

A process in which force is generated within muscle tissue, resulting in a change in muscle geometry. Force generation involves a chemo-mechanical energy conversion step that is carried out by the actin/myosin complex activity, which generates force through ATP hydrolysis.

Genes annotated directly (7):
- Tm1 (Tropomyosin 1): involved in, NAS PMID:12446149; IBA
- CG2121 (uncharacterized protein): involved in, IMP PMID:18056427
- zip (zipper): involved in, IMP PMID:11784030; IEA
- Mlc1 (Myosin alkali light chain 1): involved in, NAS PMID:3106119
- Mhc (Myosin heavy chain): involved in, IMP PMID:8995523; IBA; IEA
- Ca-alpha1D (Ca[2+]-channel protein alpha[[1]] subunit D): involved in, TAS PMID:10798390
- RyR (Ryanodine receptor): involved in, IMP PMID:10811919

Genes annotated directly: involved in, IBA (4):
Tm2 tmod up wupA

Further genes annotated to more specific terms (7):
Chd64 Eaat1 fln KCNQ Pkd2 Stacl tn

Identifier: GO:0006936
Parent terms: is a muscle system process
Child terms with annotated genes: smooth muscle contraction (2); striated muscle contraction (5)
